Organism: Homo sapiens
Source: ChEA3 tissue library, breast
Content: genes co-expressed with the factor in samples of this tissue

Co-expressed genes (300):
CD34 LDB2 ENPP2 TEK CLEC14A JAM2 PTPRB MEOX1 SLIT3 ADGRL4 CDH5 CLEC3B HSPA12B DIPK2B GIMAP8 GIMAP6 BTNL9 AQP1 CD300LG ECM2 MFAP4 SVEP1 SCN4B APLNR RAMP2
EBF2 GDF10 KCTD12 EBF1 CYYR1 CD36 LHFPL6 S1PR1 TCN2 CCL14 HSPB2-C11orf52 PLPP3 LMOD1 SPARCL1 PLAC9 GJA4 ANGPTL2 APOLD1 GPR146 SEMA3G EMCN OGN CXCL12 GPIHBP1 ECSCR
ARHGEF15 PLVAP RASIP1 DPT VWF ITIH5 PECAM1 FAM162B EPAS1 OLFML1 FILIP1L CFD VEGFD LAMA4 KDR IGSF10 TBX15 PALMD SERPING1 ZCCHC24 PCDH12 PDE2A PODN CFH ROBO4
THBS4 RECK PLSCR4 TIMP4 CD93 HSPB6 CLDN5 LYVE1 ENG ANGPTL1 MRGPRF GSN ANK2 JCAD PLPP1 SCARA5 ISLR PI16 EGFLAM SERPINF1 ADCY4 FLT1 ABI3BP CNRIP1 PLN
CPXM2 ADAMTS5 TNN ADGRA2 PEAR1 CCL15-CCL14 DCN TIE1 RBP7 RNASE1 LILRB5 DAAM2 LIMS2 ITGA1 FOLR2 PDGFRB FMO2 RP5-1052I5.2 ENPEP RCAN2 SHE CCDC80 NPR1 COL15A1 ADRA2A
AC255361.1 CCDC3 ACVRL1 ZNF423 COL6A6 ADAM33 ARHGAP31 CRHBP PARM1 CYGB KANK2 C1QTNF7 TCF4 RHOJ GIMAP1-GIMAP5 EBF3 C1QTNF1 RERGL LPL EHD2 DKK2 FBLN5 KANK3 PKDCC DLL4
DDR2 F8 SNRK RUNX1T1 IGF1 KLF2 AOC3 TNS1 NID2 NOTCH4 C1R TNXB CD248 DCHS1 DOC2B TCF15 TMEM37 GPX3 DLC1 RGL1 PDGFD A2M OLFML2A DEPP1 IRAG1
GALNT16 SORBS1 TNS2 HIC1 MMP23A TMEM204 SASH1 SYNPO2 MGLL ABCA8 COL14A1 PALM SYNPO LRP1 PDE1A SH2D3C FZD4 TGFBR3 FXYD1 MYH11 TACR1 PPP1R12B CPZ PDGFRL LRRC70
CBX7 AQP7 SOX18 AL513122.2 EGFL7 SPRY1 FAM13C PCDH18 PDZRN3 CHL1 NID1 SCN4A FBXL7 FOXN3 SCARF1 CD302 SMOC2 ITGA7 EPB41L2 CA4 OMD ANKRD29 ARHGEF40 FBLN2 RAI2
LTBP4 IGF2 P2RY14 SNED1 EFEMP2 AQP7P1 ALDH1A2 PDK4 PRELP RASA4 CTSO PNMA8B SELENOP SSC5D CIDEC LRRC32 HRC APOL3 PCOLCE2 KLF4 TIMP3 ACKR1 PLEKHO2 ACTA2 FCGRT
CCDC69 SOCS3 KLF9 ATOH8 RNASE4 MCAM SSPN LIFR C1S COL5A3 CHRDL1 LGI4 PCOLCE GYPC CYBRD1 NOSTRIN ECRG4 CSF1R AVPR1A HOXD9 ZBTB47 RGCC ADH1B CPED1 RASL12
CYB5R3 LAMA2 CLEC1A SPTBN1 RFTN1 ACACB VCAM1 ABCA10 TPPP3 RAPGEF3 FOXO1 TBC1D2B COX4I2 PTGDS GPRC5B HSPG2 RDH5 PTPRM C1QTNF5 ADD1 GPD1 ISM1 RASL11A PTGIS FES

Transcription factor: MEOX2 (mesenchyme homeobox 2)
